Gene list: MP:0000531 right pulmonary isomerism
Species: Mus musculus
Database: Enrichr library MGI Mammalian Phenotype 2017
Set type: genes associated with a phenotype

Genes (16):
- Cfc1 (cryptic, EGF-CFC family member 1)
- Atmin (ATM interactor)
- Foxj1 (forkhead box J1)
- Dnah11 (dynein, axonemal, heavy chain 11)
- Wdr62 (WD repeat domain 62)
- Nodal (nodal growth differentiation factor)
- Acvr2b (activin receptor IIB)
- Pkd1l1 (polycystic kidney disease 1 like 1)
- Nek8 (NIMA (never in mitosis gene a)-related expressed kinase 8)
- Gdf1 (growth differentiation factor 1)
- Invs (inversin)
- Foxh1 (forkhead box H1)
- Mmp21 (matrix metallopeptidase 21)
- Cited2 (Cbp/p300-interacting transactivator, with Glu/Asp-rich carboxy-terminal domain, 2)
- Pkd2 (polycystin 2, transient receptor potential cation channel)
- Zic3 (zinc finger protein of the cerebellum 3)
